Organism: Homo sapiens
Source: KEA3, PhosphoSitePlus 2021 library
Content: substrates from PhosphoSitePlus

Substrates (2):
- DYRK2 (dual specificity tyrosine phosphorylation regulated kinase 2)
- TCF3 (transcription factor 3)

Kinase: MAP3K10 (mitogen-activated protein kinase kinase kinase 10)
